Organism: Homo sapiens
Source: ENCORI (starBase), predicted sites supported by Argonaute CLIP-seq

Targets (377):
ABCA2, ABL2, ACSL4, ADAR, ADD3, AEBP2, AIRIM, AK2, AKIRIN1, AKT2, ALKBH5, ANKFY1, ANKRD40, AP1S2, AP3S2, ARCN1, ARFIP2, ARHGAP35, ARL15, ARL2BP, ARPIN-AP3S2, ASB13, ASB7, ATOX1, ATP2B4,
ATP7B, ATXN1L, ATXN2, B4GALT5, BACE1, BAHD1, BANF1, BCL2L13, BCL7A, BET1L, BICD2, BLOC1S3, BLTP2, BMF, BNIP2, BRCC3, C19orf12, CALU, CAMK2N2, CAPN1, CAPRIN1, CARNMT1, CBX2, CBX5, CCDC117,
CCNE1, CCNJ, CCNT2, CCS, CDC123, CDC14B, CDV3, CEBPG, CECR2, CERS5, CGN, CHST15, CIITA, CISD2, CMTR1, CNOT2, COX4I1, COX7A2L, CSF1, CXXC1, CYB561, CYB561A3, CYB561D1, DAG1, DCAF1,
DCAF12, DCAF8, DCTN2, DDIT4, DHX33, DHX40, DIAPH2, DNAJB5, DOCK5, DR1, DRG2, DUSP18, DUSP4, DUSP7, EEF2, EIF1AD, EIF2S3, EIF4A1, EIF4B, EIF4E3, ELAVL3, ELK4, ELP2, EPC1, ERAP1,
ESPNL, ESR1, ETS1, EXOSC6, FAM120AOS, FBXL19, FBXO46, FDXR, FGF1, FOXA1, FOXN3, FZD4, GAREM1, GATD3, GFOD2, GJC1, GLUL, GMFB, GNAQ, GOLGA3, GOLM1, GOSR1, GPATCH2L, GPC4, GRB10,
GRIA4, GSKIP, GUCD1, GUCY1A2, GXYLT1, H2AZ2, HAUS6, HDDC3, HECW2, HEXIM1, HIPK2, HNRNPUL2, HNRNPUL2-BSCL2, HP1BP3, HRK, IDH1, IER5, IFT70A, IGF2BP1, IGFBP4, IL7R, IPMK, IPPK, IRF1, IRS2,
ITGB1, ITGB3, ITPRIPL2, JPT2, KANK2, KDM5A, KPNB1, KRT80, LDLRAD3, LGR4, LHFPL2, LIN28B, LRRC42, LRRFIP1, LSG1, LUC7L2, MAF, MAP3K9, MAZ, MBNL1, MBTPS1, MCAM, MED13L, MED28, MED29,
MEPCE, MFN2, MGAT1, MGAT5, MGLL, MIDEAS, MMACHC, MOB1A, MON1B, MORF4L1, MPHOSPH8, MPI, MRFAP1L1, MRPL19, MSI2, MSRB3, MTCL2, MYH9, MYORG, NCDN, NCOA7, NEK4, NFIA, NHLRC2, NHLRC3,
NIP7, NOL4L, NQO1, NRF1, NSG1, NUDCD3, OAZ2, OGT, ONECUT2, OSBP, OXR1, PACSIN3, PALLD, PALM2AKAP2, PCBP2, PEA15, PGAP1, PGM3, PGP, PGRMC2, PHACTR2, PHF6, PHLDB1, PHLPP2, PLAGL2,
PLOD1, PODXL, POLR1D, POM121C, PPIC, PPM1A, PPP1R2, PPP1R3C, PPP3CA, PPP3R1, PRDM6, PRKCI, PRPF40A, PRRX1, PTBP2, PTCD1, PTEN, PTP4A2, PYGO2, RAB14, RAB22A, RAB39B, RAB3D, RAPGEF2, RASSF3,
RBFOX2, RBM5, RBM8A, RBSN, RDH11, REEP5, RFX5, RGL1, RHOU, RHPN1, RIMKLB, RIMS3, RMP64, RNF145, RNF34, RNF4, RPL37, RPL7L1, RPN1, RPRD1A, RPRML, RPS6KA4, RPUSD1, RRP7A, SCAF11,
SCARB1, SEC61A1, SELENOT, SEMA6A, SETD7, SGSH, SH3PXD2A, SIK1, SIK2, SIX2, SKIL, SLC1A5, SLC23A2, SLC35F5, SLC35H1, SLC7A2, SLF2, SMCO4, SNX9, SOS1, SOWAHC, SPIN1, SPOCK2, SPRED1, SRSF1,
SSH3, STX3, STYX, SUN2, SV2A, TACC2, TAF1C, TBC1D16, TBCEL, TBX3, TCF3, TCF7L1, TENT5A, TENT5B, TENT5C, TEX261, TFRC, THAP11, TINF2, TMBIM1, TMCC3, TMED10, TMED8, TMEM127, TMEM177,
TMEM178B, TMEM201, TMEM33, TOB1, TOM1L2, TOR2A, TPI1, TPT1, TRIM2, TRIM35, TSC1, TSEN54, TSKU, TSPAN6, TUBGCP2, TXLNA, UBA52, UBE2G2, UBE2H, UBE2J1, UBE2R2, UCK1, ULK1, UPF1, URGCP,
VASH1, VEZF1, VMA21, WBP2, WDR1, WDR7, WNT9A, WSB1, XIAP, XYLT1, YRDC, YWHAE, YY1, ZBTB10, ZBTB20, ZBTB34, ZBTB4, ZCCHC17, ZDHHC20, ZFYVE26, ZMYM4, ZNF212, ZNF24, ZNF264, ZNF652,
ZNF789, ZNF805

microRNA: hsa-miR-2114-5p
